# SMOC2

Organism: Homo sapiens
Source: miEAA, NPInter mature

microRNAs (8):
hsa-miR-1266-5p, hsa-miR-150-3p, hsa-miR-298, hsa-miR-330-3p, hsa-miR-4260, hsa-miR-499a-3p, hsa-miR-513b-5p, hsa-miR-513c-5p
